Organism: Homo sapiens
Source: ChEA3 tissue library, upper GI
Content: genes co-expressed with the factor in samples of this tissue

Co-expressed genes (300):
RP11-93O17.2, RIC8B, SLC3A1, FADS3, SYT14, TPH1, PPARA, NR6A1, PCDHGA10, PLEKHA3, OSBPL6, SLC13A5, ZNF26, MYOG, SLC2A4, ME2, TRIM41, MIXL1, TTC39C, NTNG1, PCDHB1, SLC30A7, SLC60A2P1, ARID3A, WIPF3,
RP11-179A10.2, ZNF268, AC006509.7, PCNX2, PRCP, PLD5, SPATA4, ADAM17, BICC1, MIA2, GCNT4, PPM1N, GPM6A, RP5-994D16.11, SCIN, LCMT2, GTF2IP13, PRRG3, CDIN1, OR9Q1, RP11-617J18.1, ARHGEF26, SCYL3, SRGAP1, RP11-484L7.1,
GRIN2A, RP11-229P13.2, SPATA17, PLCE1, TTC19, CTD-2299E8.1, DCD, APOOL, SIX3, WDR43, TRABD2A, RDH11, ZNF70, NABP1, MSR1, ZBTB20, TMEM106B, RIT1, SDC3, HMGN1P14, GBP1P1, RP11-628J14.1, USP8, EYA1, SLX4IP,
RP11-154D6.2, HS3ST1, RP11-354K4.1, SINHCAFP3, PTEN, SULT1A1, ZNF397, CCNI2, SLITRK2, CACNA1A, BAP1, GIGYF1, ZNF426, RP11-290O12.1, ZNF414, ANKRD1, AVL9, GABBR2, RP11-694O4.1, CARD8, UBE2W, FGF8, ATAD3C, RP5-928E24.4, CADPS,
SENP5, ZNF280B, PARD6B, COX7B, USF1, GSTM3, HTATSF1P1, KLLN, GMFB, AC000367.1, RPSAP48, RP11-325O24.5, ZNHIT1, HEPACAM, UGT2B11, CPEB1, PLA2G4C, NKX3-1, RP11-38O23.4, MMAB, LRTM1, MACC1, RP11-217O12.1, SRSF6, MIMS1,
MAFF, NOG, SENP7, CRB1, NMD3, ADH6, NPM1P40, IREB2, RP13-93L13.2, RIC3, RNASEH2B, KAT7, BMPR1B, CTD-2062F14.2, GJD2, UBXN6, ESRRB, SOCS2, FGF12, FAM107A, RP11-24B13.2, KLHL34, BTBD7P1, RP11-480O10.2, FOXP1,
ZNF7, DPP6, MIX23, L2HGDH, AC008810.1, AL135745.1, LMOD3, RPS3AP46, B3GAT2, CHMP3, GDPGP1, EEF1A1P31, TULP4, CAMK2B, TFDP2, TNRC6B, ZNF83, BTN3A2, PGBD4, RP11-334E6.2, BROX, SEZ6, ZNF100, CDH6, BZW1,
HS3ST3B1, TIMM50, RBM22P2, ZNF688, KCNJ3, CNNM2, TTC39B, YIPF4, RNF152, RPGRIP1, CHST12, SLITRK4, MAEA, NEUROD2, TMTC3, RP3-455H14.1, AC109486.1, ZNF302, MTO1, UBE2D4, EMX2, MAST4, BTBD9, MTHFD2P1, PIAS2,
CNTLN, ZNF557, PLA2R1, PCDHA5, CNKSR2, FAM124A, PDK1, RP11-113I24.1, ASB8, SRGAP2B, APOBEC3D, MLLT3, REX1BD, ITGAX, SPG7, DPPA4, PAX5, ZSWIM1, RPS14P4, KANK1, SOX11, FBXL18, PDGFA, SLC24A2, TNFRSF13C,
FBXO33, CPB1, BCDIN3D, NAALADL2, CA14, LMO3, KIAA1210, HNRNPA1P54, ATP5F1A, NCALD, RP4-569D19.5, LLNLF-187D8.1, CHST5, IRF2BPL, RGS12, RGS16, GPR85, USP28, LYPD4, GTF2H5, PSMB9, PRRT2, DCUN1D3, HSPA4, H4C15,
SLC25A48, SCAND2P, KPNB1, IL5RA, TMEM144, RAD54L2, RP11-22C8.1, MARCHF6, RP11-536C10.14, DSEL, PAN3, SENP2, RP11-358L22.2, CD47, ERBB3, GPR35, RAPGEF4, RPS26P8, C10orf67, RAD51C, LYRM1, EFR3B, UBTFL9, RAD52, SHH,
PA2G4P1, LRRC69, RNF122, AC004386.4, MRPS23, TRBVB, CNOT6L, BACH2, EIF3KP3, HMGB1P32, MED19, PTGIR, USP27X, TTC28, DMWD, ZNF121, ARID5B, DNMT3A, PPM1K, RP11-331N16.1, LARS1, AC004057.1, RP1-34L19.1, SFI1, CDC42SE1

Transcription factor: SHOX (SHOX homeobox)
